Organism: Homo sapiens
Source: Enrichr library Enrichr Users Contributed Lists 2020
Set type: gene lists contributed by users
Resource: https://maayanlab.cloud/Enrichr

Genes (952):
AANAT, AAR2, ABCA2, ABCC2, ACADS, ACBD5, ACP5, ACVR1, ACY3, ADA, ADAM11, ADCY7, ADNP2, ADRB1, ADRM1, AHCY, AJUBA, AKAP1, AKAP17A, AKAP17BP, AKAP8L, AKIRIN2, AKT1S1, ALDH1A2, ALDH3B2,
ALDH8A1, ALK, ALOX15B, ALOXE3, ALPG, ALPI, ALPK3, ALPP, AMHR2, AMN1, ANAPC7, ANKRD12, ANKS4B, ANP32A, ANP32CP, AP1B1, AP1M2, APLN, APOF, APRT, ARFGEF2, ARHGAP35, ARHGAP45, ARHGEF18, ARHGEF7,
ARID1B, ARK2C, ARL4C, ARL5C, ARL8B, ARRDC2, ASB13, ASB8, ASIC1, ASIP, ASS1, ASXL1, ATAD2B, ATG16L2, ATOX1, ATP2A3, ATXN10, AUTS2, B3GNT6, B4GALT5, BANF1, BATF, BCAT2, BCL2, BCL3,
BCL9L, BCR, BEST1, BEST2, BLCAP, BOD1, BOD1L2, BPIFB1, BRD3, BRSK1, BTBD19, BTN1A1, BTRC, C5AR1, CA11, CABP4, CABYR, CACNA1A, CACNA1C, CACNG6, CADPS, CAMTA2, CAPN3, CASTOR1, CATIP,
CAVIN1, CBFA2T2, CBX7, CCBE1, CCDC182, CCDC33, CCDC40, CCDC57, CCDC88B, CCDC88C, CCDC97, CCL17, CCL18, CCL3, CCL3L1, CCL3L3, CCR3, CD37, CD3E, CD55, CD5L, CD68, CD70, CDC14B, CDC14C,
CDC37, CDC42SE2, CDCA5, CDCA7, CDH4, CDK3, CDK5R1, CEACAM1, CEACAM16, CEACAM18, CEACAM21, CEACAM5, CEACAM6, CEACAM7, CELA3A, CELA3B, CFAP126, CFAP144, CFAP144P1, CHCHD5, CHD7, CHIC2, CHMP4B, CHMP4BP1, CHRNE,
CIB2, CIDEA, CIMAP1B, CIT, CLASRP, CLCN6, CLDN12, CLDN4, CLEC16A, CLMN, CNIH1, COG7, COL23A1, COL26A1, COL9A3, COMMD5, COQ2, CORO1A, CORO1C, CORO6, COX4I1, CRAT, CREB3L1, CRLF2, CRYBA1,
CSNK1E, CTCFL, CTU1, CUX1, CUX2, CWH43, CXCL17, CXXC5, CYGB, CYP26A1, CYP2B6, CYP4F22, CYSTM1, CYTH1, CYTH4, DACT3, DALRD3, DAO, DAXX, DCAF4, DCAF4L1, DCAF4L2, DDX28, DEFB123, DEFB126,
DENND1C, DHX58, DIAPH1, DKKL1, DLG5, DLGAP4, DMPK, DMRT2, DMWD, DNAAF3, DNAJB13, DNAJC18, DNAJC8, DNASE1, DNASE2, DNHD1, DNPEP, DOCK6, DPH7, DPM2, DPP9, DSN1, DTNBP1, DYM, ECHDC3,
EEF2, EFNA3, EFNA4, EFNA5, EHD1, EHD2, EIF3J, EIF3L, ELAC2, ELOF1, EMB, EMC10, EML6, ENHO, ENKD1, ENTPD1, EPB41, EPB41L1, EPS15L1, EPS8L1, ERN1, ETF1, EXOC7, EYA2, FAAH,
FADD, FAM171A2, FBXL14, FCGR2A, FCGR2B, FCGR2C, FCGRT, FCHO1, FCRL1, FCRL2, FECH, FEM1B, FGF3, FHOD3, FLII, FMO5, FMOD, FOXJ2, FOXK2, FOXS1, FRG2, FRG2B, FRG2C, FRMD5, FTL,
FUZ, GABARAPL1, GABARAPL3, GABBR2, GAL, GALNT16, GAMT, GANAB, GATA5, GATC, GBGT1, GCNT2, GCNT3, GDF11, GDNF, GGT1, GGT2P, GGT3P, GGT6, GGTLC1, GGTLC2, GGTLC3, GNA11, GNAL, GNB1,
GNB3, GNG13, GNG8, GNPTAB, GOLGA1, GOLGA5, GON4L, GOSR2, GP6, GP9, GPATCH2L, GPATCH4, GPR4, GPX4, GRHL1, GRHPR, GRIN2C, GRIN2D, GRIN3B, GRIP1, GSTP1, GTF2I, GTPBP1, GTSF1L, HAAO,
HCN2, HCN4, HCRTR1, HECTD4, HES3, HEY2, HHEX, HIP1, HKDC1, HLA-DOA, HLA-DOB, HMBOX1, HMGA1, HNRNPA0, HOOK2, HOXB5, HPX, HRC, HS3ST5, HSD11B2, HSD3B7, HSPBP1, HTR6, ICE1, IER2,
IFI27, IFI27L1, IFI27L2, IFI30, IFT27, IGF2BP1, IGLL1, IGLL5, IGSF6, IL20, IL2RA, IL2RB, IL31, IL5, INAFM1, INAFM2, INPP5D, INSR, INTS3, IPO11, ISCA2, ISM2, ITGAE, ITGAL, ITPKB,
IVD, IZUMO1, JAK3, JTB, KANK2, KANK3, KANSL1, KBTBD12, KBTBD8, KCNB1, KCNC3, KCNH3, KCNK15, KCNMA1, KCNN3, KCNS1, KDM4B, KDM6B, KHDRBS1, KHDRBS3, KLC2, KLC3, KLF1, KLF12, KLF2,
KLHDC4, KLHL22, KNTC1, KPNB1, KREMEN2, KRT14, KRTAP5-10, KRTAP5-2, KRTAP5-7, KSR2, LACTB, LACTBL1, LAMA3, LAMC2, LAMC3, LAPTM5, LARGE2, LBP, LCN15, LENG9, LGALS1, LGALS2, LHX2, LIG1, LILRA1,
LILRA2, LILRA3, LILRA4, LILRA5, LILRA6, LILRB1, LILRB2, LILRB5, LMTK3, LPAR5, LPO, LRP5, LRRC20, LRRC37A, LRRC37A2, LRRC37A3, LRRC37B, LRRC4B, LRRC59, LRTM2, LSM3, LTBP4, LY9, LYPD4, LZIC,
MAG, MALAT1, MAMSTR, MAN2A2, MAP3K12, MAP3K6, MAPRE3, MB, MBP, MC1R, MCAM, MCHR1, MCM5, MCRIP1, MCRS1, MDM4, MED25, MEGF11, MELK, MESP1, METRN, METTL3, MEX3A, MEX3D, MICA,
MICALL1, MICB, MIR133A2, MIR140, MIR152, MIR184, MIR190B, MIR200B, MIR330, MIR488, MIR877, MLC1, MLXIPL, MNMIP1, MORC3, MPG, MROH8, MSL1, MTCL1, MTERF4, MUC3A, MUC3B, MYADM, MYL4, MYO15B,
MYO18A, MYO9B, MYOM1, N4BP3, NAA20, NAGLU, NANOG, NANOGP1, NANOGP8, NAPA, NAPSA, NCCRP1, NCK2, NCKAP5L, NCKIPSD, NCOA3, NCR3, NDUFB7, NDUFV2, NECTIN1, NEFH, NEIL1, NEMP1, NEURL1, NFATC3,
NFIX, NHSL3, NIF3L1, NIPSNAP1, NKX6-3, NLRC3, NLRP12, NME5, NNAT, NOB1, NOCT, NOL7, NOLC1, NOP53, NOSIP, NPAS1, NPR1, NR1H2, NR6A1, NRADDP, NRARP, NRXN2, NSFL1C, NT5M, NTAN1,
NTN5, NUCB1, NUDT4, NUGGC, NUP160, NUP214, ODF1, OGFOD3, ONECUT3, OPA3, OR13A1, OR2C1, P2RX2, P2RX5, P2RX6, PABPC4, PABPN1, PACS1, PARD6G, PAX7, PBXIP1, PCBD1, PCDHGA12, PCDHGB4, PCMTD2,
PCYT1A, PDE4DIP, PDGFRA, PDIK1L, PDPN, PEX13, PEX14, PGAM1, PGAM4, PI4KB, PIGZ, PIM3, PIP5K1C, PKIG, PLA2G10, PLA2G4C, PLA2G6, PLEKHA4, PLEKHA6, PLEKHG2, PLPPR1, PLVAP, PLXDC1, PMF1, PMF1-BGLAP,
PNO1, PNPO, PODNL1, POGZ, POLK, POLR2E, POLR3E, POU2F2, PPM1D, PPP1R13B, PPP1R15A, PPP1R16B, PPP1R37, PPP2R2A, PPP6R2, PRCD, PRDM10, PRDM11, PRDX1, PRDX2, PRELID3B, PRELP, PREX1, PRKAR2B, PRKCE,
PRMT1, PRNP, PRPF6, PRR29, PSG1, PSG3, PSG4, PSG6, PSG7, PSG8, PSG9, PSMA7, PSMC3IP, PSMC5, PSMD13, PSMD9, PTGIR, PTGIS, PTP4A1, PTPRC, PTPRF, PTPRS, PURB, QPCTL, QRSL1,
QTRT1, R3HCC1L, RAB11A, RAB36, RAB3D, RAB4A, RABAC1, RABEP2, RALY, RANBP3, RAP1B, RAP1BL, RAP1GAP2, RAPGEF1, RASAL1, RASGEF1B, RASGRP2, RASIP1, RASL11A, RAX, RBFOX2, RBM20, RBM4B, RBMS2, RCE1,
RECK, RECQL5, REEP2, REG3G, RELB, RERE, RFFL, RGS3, RHBDF1, RHBDF2, RHOBTB2, RHOD, RHOF, RIN2, RIN3, RLF, RNASEH2A, RNF113A, RNF114, RNF169, RNF222, RNF38, RNF43, RPA1, RPE,
RPEL1, RPL11, RPL13A, RPL17, RPL18, RPL28, RPL37A, RPL37AP8, RPL39L, RPL5, RPP25, RPRML, RPS21, RPS26, RPS26P11, RPTOR, RSPH14, RSPH3, RTCB, RTN2, RUVBL2, RXRB, S100A11, SACK1C, SAP30BP,
SASH1, SBDS, SBK1, SC5D, SCAMP5, SCGB1A1, SCPEP1, SCYL1, SDHB, SDR9C7, SEC14L5, SELENOK, SELENOW, SEMA4A, SEMA6B, SEPHS2, SERAC1, SERHL, SERHL2, SERINC2, SERP1, SERPINA9, SFTPB, SFXN1, SFXN5,
SGSM3, SH3BP4, SH3GL1, SHH, SIGLEC10, SIGLEC11, SIGLEC16, SIK3, SKA1, SLC1A5, SLC22A12, SLC24A1, SLC29A2, SLC29A3, SLC29A4, SLC2A5, SLC34A1, SLC35D4, SLC38A9, SLC47A1, SLC47A2, SLC52A1, SLC52A2, SLC6A16, SLC6A6,
SLC6A9, SLC9A8, SLCO4A1, SLF2, SLIT1, SMAD6, SMARCA4, SMCO1, SMG9, SMIM12, SMIM24, SMIM5, SMTN, SNRNP35, SNRNP70, SNRPE, SNTA1, SNX29, SNX29P2, SORL1, SOST, SPACA4, SPATA32, SPATS2, SPESP1,
SPHK1, SPIB, SPIRE2, SPNS2, SPNS3, SPO11, SPOCD1, SPPL3, SPSB1, SPTBN4, SRBD1, SRCIN1, SRRM1, SRSF1, SRSF6, SSBP4, ST3GAL2, ST3GAL4, STAG3, STARD9, STAT5A, STK11, STK4, STRN4, STXBP2,
SULT2B1, SUN2, SUN5, SUSD1, SV2B, SYNGR2, SYPL1, SYT5, TAC4, TACC1, TAOK3, TBATA, TBC1D22A, TCF25, TCL1A, TEF, TEX48, TFAP4, TFIP11, TICAM1, TLE6, TLK1, TM2D3, TMBIM6, TMC4,
TMC5, TMEM131, TMEM150B, TMEM160, TMEM210, TMEM216, TMEM221, TMEM222, TMEM247, TMEM91, TMEM94, TMIGD1, TMOD4, TNFRSF17, TNFSF9, TNNI1, TNRC6B, TOMM20L, TOP3B, TOR4A, TP53, TPD52, TPTEP2-CSNK1E, TRAP1, TRIL,
TRIM26, TRIM6, TRPM4, TSKS, TSSK1A, TSSK1B, TTC3, TTLL11, TUBGCP6, UBAC1, UBAP1, UBE2G2, UBE2I, UBE2K, UBIAD1, UBP1, UBR2, UFC1, ULK3, UNC13D, UNC93B1, UPF2, UQCC3, UQCR11, USE1,
USP3, USP44, UTP4, UTP6, UVRAG, VAPA, VASH1, VASP, VPS37B, WDR64, WDR97, WNT3, WRAP73, XBP1, XKR6, XRCC3, XRRA1, YIPF2, YPEL1, YPEL2, YWHAB, YWHAE, YY1AP1, ZBED3, ZBP1,
ZBTB1, ZC3H4, ZCCHC10, ZCCHC7, ZCWPW1, ZDHHC8, ZFP3, ZFPM1, ZNF143, ZNF148, ZNF267, ZNF280B, ZNF292, ZNF296, ZNF385C, ZNF532, ZNF574, ZNF575, ZNF579, ZNF598, ZNF670, ZNF689, ZNF750, ZNF784, ZNF821,
ZNF836, ZNF841

Gene set: oct2 DKP
